recycling endosome to Golgi transport
Rattus norvegicus, Gene Ontology annotations

The directed movement of substances from recycling endosomes to the Golgi.

Identifier: GO:0071955
Parent terms: is a retrograde transport, endosome to Golgi; is a Golgi vesicle transport
Aspect: biological process
Evidence codes: IBA biological aspect of ancestor; ISO sequence orthology; ISS sequence or structural similarity

Genes annotated directly (2):
- Gcc2 (GRIP and coiled-coil domain containing 2): involved in, ISS; IBA; ISO
- Tbc1d14 (TBC1 domain family, member 14): involved in, ISO
